hemoglobin C disease
Drosophila melanogaster, Alliance of Genome Resources disease annotations

A disease characterized by compensated hemolysis with a normal hemoglobin level or a mild to moderate anemia. There may be intermittent abdominal discomfort, splenomegaly, and slight jaundice.

Identifier: DOID:2859
Synonyms: Hb-C disease; hemoglobin C; hemoglobin C diseases
Parent terms: is a hemoglobinopathy
Evidence codes: IEA electronic annotation

Associated genes (1):
- glob1 (globin 1): implicated via orthology, IEA based on HBB (Hsa)
